microRNA set: tRNA (m1A) methyltransferase complex (GO:0031515)
Species: Mus musculus
Database: miEAA, GO Annotations indirect mature

microRNAs (8):
mmu-miR-124-3p, mmu-miR-466q, mmu-miR-669c-3p, mmu-miR-873a-5p, mmu-miR-466f-3p, mmu-miR-345-5p, mmu-miR-467f, mmu-miR-7684-3p
